HNRNPUL1 (heterogeneous nuclear ribonucleoprotein U like 1)
Homo sapiens, RegNetwork

Targets (11):
BRD7 CRMP1 ERG28 MARS1 MED31 NXF1 NXF2 NXF3 PRMT2 PRPF40A TP53
